Disease: nephronophthisis 2
Species: Homo sapiens
Database: Rat Genome Database disease ontology annotations
Description: A nephronophthisis that has material basis in homozygous or compound heterozygous mutation in the INVS gene on chromosome 9q31.
Identifier: DOID:0111113
Synonyms: infantile nephronophthisis; infantile nephronophthisis 2; NPH2; NPHP2
Parent terms: is a nephronophthisis
Evidence codes: EXP inferred from experiment; IAGP association of genotype and phenotype; ISS sequence or structural similarity

Genes annotated directly (3):
- INVS (inversin): EXP from CTD; IAGP from ClinVar; IAGP from OMIM; 7 more
- NPHP4 (nephrocystin 4): IAGP from ClinVar PMID:25741868
- TTC21B (tetratricopeptide repeat domain 21B): IAGP from ClinVar PMID:16199547
